# positive regulation of fever generation by positive regulation of prostaglandin secretion

Organism: Bos taurus
Source: Gene Ontology annotations
Aspect: biological process
Evidence codes: IEA electronic annotation

Any process that increases the rate or extent of fever generation via positive regulation of the frequency, rate or extent of the regulated release of a prostaglandin from a cell.

Genes annotated directly (2):
- TNFSF11 (TNF superfamily member 11): involved in, IEA
- TNFRSF11A (TNF receptor superfamily member 11a): involved in, IEA

Identifier: GO:0071812
Parent terms: is a positive regulation of fever generation; is a positive regulation of prostaglandin secretion
